Organism: Homo sapiens
Source: Harmonizome dataset GeneRIF Biological Term Annotations
Set type: biological term
Association: gene-biological term associations from literature-supported statements describing functions of genes
Measurement: association by literature curation

Genes (279):
MAP2K2, SALL4, FLG, RORC, CD82, KRT7, CEP290, ATR, SMAD3, IER3IP1, MITF, FA2H, HFE, NR2F6, TP53, AICDA, DDX39B, KRAS, CTCF, STAU1, GRN, PHF6, CD244, DDX39A, IL3,
VEGFA, S100A1, ZFP36, CASP8, CXCL13, LEP, NR1H3, FOXP1, LIMS1, RARRES2, CYP27A1, BLM, INS, RAD52, EP300, GSK3B, CBL, BMI1, PCGF2, BID, NR2E1, GGA1, TRPV4, QKI, IL4,
ELN, ANO3, ACTC1, DPP9, COCH, PRNP, RBPJ, IGF1, CDKN2A, PCIF1, NCK1, CAV1, DSG1, PINK1, NR5A2, COL1A2, GATA6, SLC26A7, ACTG1, WDR83, CDK5, WTIP, WRAP53, RALBP1, PON1,
DSP, IL22RA1, NOTCH1, CR2, THBS1, ABCD2, SNRNP70, TGFB3, EGR1, YY1, MAPK1, COL2A1, COL9A1, PEG10, TP63, ELK1, CABP1, CASP2, BRCA1, ATRIP, RB1, CFH, MAGEC1, FGFR3, RORA,
SLC26A6, SNCA, XAGE1B, TERT, NR4A2, TCF3, TPX2, IL21, LPAR3, SMAD2, PGR, NMT1, RCVRN, BRD4, TRIM56, MBD1, PTPN11, CD2, PPARG, F8, ARFGAP2, ESR2, NECTIN1, E2F1, LRRK2,
BTC, POU2F1, ARFGAP3, PACRG, ADH4, DCN, SOS1, NMT2, CD4, HDAC8, LRP5, PAX3, GSPT1, CRK, MAPK3, LMNA, FBN3, GRB7, COL1A1, CAV3, IGF1R, WT1, TF, DHPS, BAK1,
IL22, EGFR, KIAA0586, MAPT, PITX3, CEBPB, RARG, CHN1, REST, PPP2CA, JUN, CSTF2, CRP, PTPN1, GATA4, VRK1, PIGR, MERTK, CASP10, HIF1A, IL22RA2, AXL, BIN1, MYOF, NRIP1,
CSTF2T, DNAJC6, PPHLN1, NDRG1, IFNAR1, NR2F1, LPAR1, THRA, NCBP1, EIF4EBP3, AKAP5, FOXO1, DSG3, PIN1, HLA-B, CASP9, PLA2G4A, TCF12, EPAS1, GNAS, RPS19, ICAM4, CASP3, STAU2, KLF4,
ADAMTS1, SOCS1, DNMT3A, SCN5A, SCN10A, SOX2, GBA1, DNMT1, TCF4, PCDH11Y, RAD51, TBP, TFRC, HLA-DRB1, CR1, TMEM8B, ARFGAP1, VDR, SMARCA2, RARA, PAX2, INSR, ORAI1, FOXH1, CYP11A1,
PON2, AKT1, ZNF804A, GTF2IRD2, CLDN8, TFAP2A, KCNN4, TLR7, THRB, TNFSF11, IL2RG, ASIC1, NSD1, ID4, EIF4G1, RARB, FLG2, IGHMBP2, FBLN1, GJB2, DSPP, SOX9, IGH, RBM8A, CCHCR1,
CYP26A1, CDX2, NECTIN2, NCOA3, NFKB1, NEDD4L, ESR1, CTLA4, E2F7, PIM3, SNCAIP, ABCA3, GDAP1, ZEB1, SP3, DCP2, SCARB2, SREBF1, ADGRA3, STIM1, NR2F2, ANKRD17, CPLANE1, GLI2, SMARCA4,
SP1, POU2F3, HTRA2, E2F8

Gene list: overlapping
